Organism: Homo sapiens
Source: Enrichr library Rummagene signatures
Set type: gene sets mined from supplementary tables of open-access papers
Resource: https://rummagene.com/

Labelled down (155):
CTDSP1, DELE1, DENND2B, DHX34, DHX37, EEF2K, EXOSC5, FBP1, FBRS, GOLIM4, GSTM4, GTF2H4, H1-0, H1-2, HCFC1, HES6, IRAK1, IREB2, ITPKA, ITPRID2, JAG2, KHSRP, LTBR, MAD1L1, MAP2K3,
MAPK7, MAPKAPK3, MBD2, MCCC2, MCM3AP, MCM7, MCU, MEN1, MGLL, MGRN1, MMACHC, MPP7, MRI1, MRTFA, MTA2, MUC3A, MUC3B, MUC4, MYBBP1A, NAA60, NADK, NCAPD2, NCOA2, NDST1, NEK3,
NET1, NOL6, NOM1, NOXA1, NUDT22, NUP85, OCEL1, OPLAH, ORC1, ORMDL3, OTC, OTUD7B, PABPC4, PBX1, PCNX3, PDSS2, PIP5K1C, PMM2, POLR2A, POLR2H, PORCN, PPRC1, PRCC, PRKDC, PTK2B,
PTPA, RAPGEF1, RB1CC1, RBPJ, RNF144A, RNPEPL1, RPL39, RPS2, RPS6KA4, RPUSD1, SAMHD1, SARS2, SEC24B, SEMA4B, SEMA4G, SETD1B, SETMAR, SH3BP5L, SHKBP1, SHPK, SLC25A15, SLC25A16, SLC2A8, SLC31A1, SLC39A7,
SLC4A2, SMPDL3B, SNRNP70, SNRPA, SP1, SPAG9, SPRED2, SPRY1, SPTY2D1, SRCAP, STIM1, STOX1, STX5, SULT1A1, SULT1A2, SULT1A3, SULT1A4, SYMPK, SYVN1, TAF1D, TAF8, TBC1D13, TCF19, TFE3, TICAM1,
TMEM129, TMEM201, TOMM40, TOMM40L, TP53INP1, TRIB2, TRIM36, TRIM8, TTLL12, TTLL5, U2AF2, UBXN8, ULBP1, ULBP2, ULBP3, USP42, VARS2, VHL, WDR13, WIPF2, WIZ, ZBTB16, ZBTB7A, ZFHX3, ZMIZ2,
ZNF326, ZNF384, ZNF629, ZNF664, ZNF710

Gene list: PMC6547541-13059 2019 1713 MOESM2 ESM.xlsx-Clo DN-Unnamed 27
Study: PMC6547541
